abnormal intramembranous bone ossification
Mus musculus (genes given as human orthologs), Harmonizome dataset MPO Gene-Phenotype Associations

An anomaly in the process of intramembranous ossification by which flat bones (cranial bones of the skull, i.e., the frontal, perietal, occipital, and temporal bones, and the clavicles) are formed. (Human Phenotype Ontology, HP_0012790)

Link: http://www.informatics.jax.org/searches/Phat.cgi?id=MP:0008273
Set type: phenotype
Association: gene-phenotype associations from phenotyping studies of knockout mice
Measurement: association by various assays depending on phenotype

Genes (38):
ALKBH1, AMER1, APAF1, AXIN2, CPAP, DLX5, DUSP6, ERF, FGF18, FGFR1, FGFR2, FGFR3, FGFRL1, FOXC1, FREM1, FUZ, GJA1, GLI3, HDAC4, HDAC8, LRP6, NIPBL, PDGFRA, PDS5A, PKD1,
PTCH1, RUNX2, SIK3, SP3, STAG1, SUCO, TBX22, TGFBR1, THRA, THRB, TMEM107, TWIST1, TWSG1
